Organism: Mus musculus
Source: miEAA, NPInter mature

microRNAs (3):
- mmu-miR-7003-5p
- mmu-miR-491-5p
- mmu-miR-382-5p

microRNA set: Pex6
